Set: SKN7
Organism: Saccharomyces cerevisiae
Source: YeastEnrichr library PPI Hubs BioGRID 2018
Set type: interaction partners of the named gene

Genes (54):
KAR2, CYC8, SPT10, KOG1, STE50, CDC39, MBP1, GYP5, HHT2, MDV1, NOT5, HHT1, MUM2, SSN3, TUP1, ADY3, CCR4, NAM7, CNA1, SPC72, FCP1, SMY1, SPC25, SKN7, UBA4,
NDL1, SMT3, COY1, MOG1, RHOA, CMR1, HSF1, NIP100, GZF3, DYN1, ISW1, ETP1, YPD1, STB2, KDX1, MPT5, YAP1, HDA2, KIN3, SSB2, HEK2, SLN1, HOB2, CDC3, CRZ1,
PUF2, RHO1, NYV1, IPI3
